BIOCARTA_MTOR_PATHWAY
Homo sapiens, MSigDB 2026.2.Hs, BioCarta pathways

mTOR Signaling Pathway. mTOR (mammalian target of rapamycin) appears to play a central role in signaling caused by nutrients and mitogens such as growth factors to regulate translation. The drug rapamycin acts on mammalian cells through the mTOR protein kinase, also known as FRAP. When bound to the immunophilin binding protein FKBP12, rapamycin inhibits mTOR kinase activity and has immunosuppressant activity. Rapamycin and the mTOR inhibitor CCI-779 are being tested as anti-cancer agents, acting to block mitogenic signaling. Recently, mTOR was also found to act as an ATP sensor to regulate cell growth. Upstream activation of PI 3 kinase activity that leads to oncogenic transformation can be blocked by inhibition of mTOR by rapamycin. Growth factor receptors first stimulate PI 3 kinase, and through inositol phosphates activate PDK-1 and AKT (protein kinase B). AKT phosphorylates mTOR. The phosphorylation of p70S6K and 4EBP by mTOR and the phosphorylation downstream of RPS6 and EIF-4B stimulate translational initiation and contribute to cell growth.

Members (22):
AKT1, EIF3A, EIF4A1, EIF4A2, EIF4E, EIF4EBP1, EIF4G1, EIF4G2, EIF4G3, MKNK1, MTOR, PDK2, PDPK1, PIK3CA, PIK3R1, PPP2CA, PTEN, RHEB, RPS6KB1, SHLD2P3, TSC1, TSC2
